Organism: Mus musculus
Source: miEAA, GO Annotations indirect mature

microRNAs (32):
- mmu-let-7b-5p
- mmu-miR-129-1-3p
- mmu-miR-129-2-3p
- mmu-miR-129-5p
- mmu-miR-133a-3p
- mmu-miR-149-5p
- mmu-miR-181a-5p
- mmu-miR-181b-5p
- mmu-miR-1896
- mmu-miR-223-3p
- mmu-miR-23a-5p
- mmu-miR-24-3p
- mmu-miR-26a-5p
- mmu-miR-3064-5p
- mmu-miR-3065-5p
- mmu-miR-3085-3p
- mmu-miR-329-3p
- mmu-miR-335-3p
- mmu-miR-344d-3p
- mmu-miR-344e-3p
- mmu-miR-362-3p
- mmu-miR-362-5p
- mmu-miR-410-3p
- mmu-miR-421-3p
- mmu-miR-425-5p
- mmu-miR-466i-3p
- mmu-miR-503-5p
- mmu-miR-574-5p
- mmu-miR-706
- mmu-miR-758-3p
- mmu-miR-7b-5p
- mmu-miR-9-5p

microRNA set: cysteine-type peptidase activity (GO:0008234)
